Compound: Altiratinib
Species: Homo sapiens
Database: Probes & Drugs

Targets (6):
- NTRK3 (neurotrophic receptor tyrosine kinase 3): inhibitor; biochemical pActivity 8.58
- MET (MET proto-oncogene, receptor tyrosine kinase): inhibitor; biochemical pActivity 8.57; drug target
- NTRK1 (neurotrophic receptor tyrosine kinase 1): inhibitor; biochemical pActivity 9.07
- KDR (kinase insert domain receptor): inhibitor, antagonist; biochemical pActivity 8.04
- TEK (TEK receptor tyrosine kinase): inhibitor; biochemical pActivity 8.62
- NTRK2 (neurotrophic receptor tyrosine kinase 2): biochemical pActivity 8.34
